Transcription factor: ZSCAN9 (zinc finger and SCAN domain containing 9)
Species: Homo sapiens
Database: ChEA3 tissue library, ovary
Content: genes co-expressed with the factor in samples of this tissue

Co-expressed genes (300):
GGNBP1, GSS, ZC3HC1, AC068533.7, RP11-381E24.1, C1orf53, ZNF691, CDCA7, MZT1, SBDS, RP1-7G5.5, DNAJA2, UBE2V2, MED4, GLOD4, ADPRM, TTF1, TXNP4, BNIP1, TMEM143, NANS, WARS2, VTA1, EXOSC8, ZHX1-C8orf76,
MTCO1P18, PSMG2, IST1, RPL7P26, CYB5B, PABPC1P3, CLIC1, PPIAP19, RP11-317B17.3, TADA1, MRPS9, SRSF3, BBS4, PIGU, SRI, DYNLL1, PAICS, RP11-762H8.2, PRH1, PAICSP1, IMMT, ORMDL1, HMGB1P31, RP11-1099M24.8, MTERF2,
RPS6P16, VDAC2, TMEM177, RP11-378J18.6, RP11-203F10.6, YWHAE, RP11-400K9.1, RP11-734J24.1, EIF4A2P4, SBDSP1, PRH1-PRR4, RP5-1061H20.3, RP11-504G3.4, PSMA2, RP11-366M4.1, RP11-254G11.1, LBR, PDCD5P2, MANBAL, RPL21P65, RP11-16F15.2, RPL7P45, RPL21P121, SPRTN, HSPE1P2,
ARPC3P5, FAM24B, AC006539.2, SSMEM1, RPL30P4, YIPF1, PRDX3P2, TRMT61B, RNF216P1, AC021016.7, PIGW, RFC3, RPS12P18, RP11-240E2.2, GAPDHP67, HNRNPDL, YIPF6, RP1-128O3.5, RP1-138B7.4, PCOTH, THAP10, PRPF4, LSM10, RPL23AP15, CDX2,
PEBP1P2, SUMO2P3, STX19, RP11-173A6.2, AC004938.5, RP11-445N18.3, ATP6V1E2, AC104634.3, SET, RP1-177A13.1, RPL21P11, RPS27AP3, ZNF18, MAPRE1, NIFK, CTD-2267D19.4, RPS15AP38, RPL37P1, ARL6IP1P3, HSPE1P6, TRIM60P17, TIMCC, KB-226F1.4, RP11-57C19.2, RP11-383G10.3,
HMGB1P12, AC004004.2, GAPDHP42, RPL21P39, RPS15AP24, PSMF1, ANKMY2, UBE2V2P2, CTD-2515H24.1, RAMACL, RP11-160N1.11, GLYATL3, RP4-682E18.1, MCRIP2P1, HNRNPA1P19, RP11-123C5.5, CHCHD2P5, AP000275.64, MTND4P11, CAPZA1, DEFA6, PRMT5P1, RP11-112N19.2, RP11-230C9.1, RP11-626A5.2,
TDP1, RP11-26H16.1, DAMA-236L13.19, ATG4AP1, AC024937.2, RP13-580B18.1, NUDT15, CYCSP38, PCDH8P1, RP11-701B6.1, RP11-68D16.1, APOBEC1, AC004837.3, RP11-535N6.2, RP11-169D4.3, RP11-116B19.2, RP11-405A12.1, RP11-43A1.1, RP11-662B19.1, RPL7AP65, HMGB1P9, PPIAP16, OR7D1P, FUNDC1, NPM1,
RPL21P103, RP1-49C23.1, RPL23AP18, RP11-319C21.1, HMGB1P19, RP11-432I13.5, RP11-680G24.1, RPL34P18, PSME3IP1, PPIAP11, METAP1, RPL21P116, CTC-505O3.1, RPS20P2, RP11-807E13.2, ZNF184, KRT8P36, RP11-83M16.1, USP9YP4, AIFM1P1, EEF1A1P21, SNRPC, ZNF971P, CIAPIN1, EPS8L3,
TPM3, RNF185, RPL30P7, RP11-27M5.1, RP11-111F5.6, LY6G6D, CH17-248H7.3, RP11-366L18.1, ALDH9A1, CACYBP, UQCRBP1, RP11-368M16.7, ALG3P1, PHGR1, PSMB7, PFDN1, AC013262.1, RP1-273G13.2, RSL24D1P4, MS4A8, PPIAP33, NACAP5, RP11-681N23.1, RAB11A, TRAPPC13,
COX4I1P2, IFT25, CHMP5, MRPL1, EIF4E2P2, APOOP4, PRR13, DDIAS, MIMS1, DDX19B, AP000281.1, TXN, RAN, PNRC2, OLFM4, RP11-572P18.1, USP10, MRPS10, TMEM238L, RP5-878I13.1, AC005077.5, OR7D4, NT5C3A, BANF1P2, RPL13AP23,
MED31, POLR1H, RPL27AP, VRK1, RP11-156F23.2, RP11-552E4.3, CD58, MYO1A, FAM3D, AC074121.4, GPA33, AP000347.4, PSMB1, TSN, DUX4L4, ETHE1, CTD-2244C20.1, INSL3, AC091633.2, SFTPC, METTL18, AC079922.2, PSMD14, KARS1, EIF2S1,
CTD-2561J22.2, OR5AN1, RP11-77K12.7, GPR75-ASB3, RP11-956J14.2, RP11-686D22.7, TIMM8A, RP11-30K9.1, LRRC10, RP11-416L21.1, FARSB, RP11-405L18.4, PSMD11, ANAPC10, RFKP2, TMA16, NUP54, CMB9-14B22.1, TPT1P14, CAMKMT, MTIF3, EEF1GP4, ATF4P4, RPS4XP7, RPL19P21
